GO term: DNA-directed RNA polymerase activity
Species: Mus musculus
Database: Gene Ontology annotations
Description: Catalysis of the reaction: nucleoside triphosphate + RNA(n) = diphosphate + RNA(n+1). Utilizes a DNA template, i.e. the catalysis of DNA-template-directed extension of the 3'-end of an RNA strand by one nucleotide at a time. Can initiate a chain 'de novo'.
Identifier: GO:0003899
Parent terms: is a 5'-3' RNA polymerase activity
Aspect: molecular function
Evidence codes: IBA biological aspect of ancestor; IDA direct assay; IEA electronic annotation; ISO sequence orthology; ISS sequence or structural similarity

Genes annotated directly (12):
- Crcp (calcitonin gene-related peptide-receptor component protein): enables, ISS; IEA; ISO
- Prim2 (DNA primase, p58 subunit): contributes to, ISS; IEA; ISO
- Polr2b (polymerase (RNA) II (DNA directed) polypeptide B): contributes to, IBA | enables, IEA; ISO
- Polr3b (polymerase (RNA) III (DNA directed) polypeptide B): contributes to, IBA | enables, IEA; ISO
- Polr3a (polymerase (RNA) III (DNA directed) polypeptide A): enables, IEA; ISO
- Polr1b (polymerase (RNA) I polypeptide B): contributes to, IBA; ISO | enables, IEA; ISS; ISO
- Polr1a (polymerase (RNA) I polypeptide A): contributes to, IBA; ISO | enables, IEA; ISS; ISO
- Primpol (primase and polymerase (DNA-directed)): enables, IDA PMID:29073063; IEA; IBA; ISO
- Prim1 (DNA primase, p49 subunit): enables, IDA PMID:8026492; IEA; IBA; ISO
- Polr3h (polymerase (RNA) III (DNA directed) polypeptide H): enables, IEA; ISS; ISO
- Polr2a (polymerase (RNA) II (DNA directed) polypeptide A): contributes to, IBA; ISO | enables, IEA; ISS; ISO
- Polrmt (polymerase (RNA) mitochondrial (DNA directed)): enables, IEA; ISS; IBA; ISO

Genes annotated directly: contributes to, IBA | enables, IEA (12):
Polr2l, Polr2i, Polr1d, Polr1c, Polr2k, Polr2f, Polr2c, Polr2j, Polr2e, Polr2h, Polr3k, Polr1h

Complexes and other annotated entities (1):
- DNA polymerase alpha:primase complex: enables, IDA PMID:10523676
